# MCF7

Organism: Homo sapiens
Source: Harmonizome dataset GDSC Cell Line Gene Expression Profiles
Set type: cell line
Association: gene-cell line associations by differential expression of gene across cell lines
Measurement: gene expression by microarray

A immortal human breast-derived cell line cell that has the characteristics: Human cell line derived from breast adenocarcinoma. TKG0479 (Deposited from Tohoku Univ.). (Cell Line Ontology, CLO_0050868)

High expression (237):
TUBD1, TRIM37, PSMD6, THOC7, PPM1D, GABPB2, KLHL12, USP8, RAD51C, NPY1R, PFDN4, GFRA1, ELK4, XPOT, ORC2, TBC1D9, MAPK6, HIPK1, TMEM168, BNIP1, HOOK2, SIAH2, CCDC47, SYTL2, RPS6KB1,
BCAS2, APPBP2, NRAS, SIKE1, SLC39A6, ARPP19, SCAND2P, HSPB8, BRIP1, DTWD1, OXNAD1, CSDE1, TAS2R4, SLC19A2, RMND5A, TRIM33, MBTPS1, NCOA3, PGR, USP32, NHP2, ARID4A, EXD2, SLC6A14, PARD6B,
WDR33, GTF2I, TSEN2, REV1, PGM5, BOLA1, DNAJB9, DUS4L, JAK2, WDR73, H3C6, BRWD1, PRLR, CSNK1G1, DCAF4, SLC26A2, COX6C, ESR1, H2AC15, RINT1, CBLL1, NPY5R, TEX13B, DCLRE1B, ANGEL1,
PAXIP1, STX6, KRIT1, DHODH, PANK3, EBAG9, PJA2, WDR59, BCAS3, REEP5, RABIF, GCC1, NAT1, PCF11, RAB21, AIMP2, GREB1, CAPN7, GOLGA5, SLC7A2, ABCA12, DNAJC2, H4C5, TMOD3, CPNE3,
FIS1, FBP1, PRPF38B, NELFCD, ZNF354A, H2BC10, MREG, PIAS3, ORC5, MYO5C, PUS7, DHX38, LY6G5C, ZBTB1, SECISBP2, CHIT1, RMND5B, CRNKL1, KCNK5, ZC3H14, CLK4, MAP3K2, EMC8, CCNI, MED13L,
GOLPH3L, MYNN, NOP16, KCTD3, VTI1B, UBR5, IMP3, ZNF80, KRT36, ELOVL2, LARP4, NOL11, DHPS, POLR3C, COG5, H4C8, PRPF3, OSGIN2, TMEM185B, PAWR, SCYL2, POLI, ZNF212, RNF115, PPM1A,
RMST, RAB5A, ZNF460, CEACAM21, COQ7, EMCN, RBM4B, PPP1R12B, SHLD2, PAK2, CD8A, METTL16, FAM20B, RNF139, ASH1L, EFL1, MRPL42, RPP40, ALOX12P2, CDYL, STAM2, MCCC2, TLK2, PPM1E, MEPCE,
SAP130, PVT1, NMD3, ATMIN, TRAPPC2L, TIMM9, GATAD1, HACD3, ALG13, MICU2, MRFAP1L1, H2BC21, TATDN2, ZNF675, H2BC7, RBM8A, GABPB1-IT1, SLC22A5, FRAT2, SEPHS1, OGA, ELF5, CAND1, PPP1R2, IFRD1,
PSMD10, PPP2CA, TRIM36, PNMA1, ISOC1, H3C10, ETFA, TBK1, MAGI1, BRINP2, FECH, DNAAF1, TFF1, NUBP1, SRP54, ADAT1, TMEM39A, DOT1L, H2BC8, CXCL12, HNRNPAB, MB, CGGBP1, VANGL1, ATRNL1,
LRIG2, PRKCE, ZMYND11, TMED10, MSTO1, DDX50, SPG21, CREBZF, DLD, PTPN21, ZNF217, MYL1

Low expression (198):
SIGMAR1, TEX264, VWA5A, CASP9, SAMHD1, CD40, TREX1, CCDC28B, CYB5R3, MSL3, AGPS, GALT, FARP2, TUT4, NIT1, LINC00339, EPB41L2, NFKBIB, DNM3, TWF2, KLHL3, BMP6, SOX5, FLJ11292, ZBTB18,
LGR5, CNN3, GNE, HOXA9, SLC9A5, HNRNPD, IL1R2, CPNE1, MOBP, GLP1R, SEMA4G, LMBR1L, ATP13A2, CNP, MARK4, PEX14, MUC4, IRF4, AKR1B1, PSMD13, OSBPL3, CAPN10, ZNF426, UROD, LYST,
TLE4, ACOT7, MSR1, ZNF695, MACF1, GALNT2, EDN3, DOHH, LYPLA2, HGF, COASY, RFPL1S, BICD1, GTF2F1, PCK1, IGF2BP3, CAP1, CYP2A6, KMT2D, MARCKS, TFCP2, NLGN1, PITPNM1, AGFG2, SH3PXD2A,
GNAZ, APOLD1, GNA15, DND1, SCARF1, SNTA1, R3HCC1, LRRK1, KATNB1, ALPG, ZNF280A, DRC11, PYGO1, ARMC7, LIMS2, CACNA1A, F2R, ETV4, NEUROD1, PGK1, RNF123, TRMT9B, AKT3, ROBO1, ATP2B3,
SH3GL1, GRM1, PLEKHM1, GFOD3P, SHPK, GNGT2, YARS2, GNG4, CCL16, ARL4D, SLC9A6, CDADC1, CD86, FNTA, NDUFB8, MDFI, RBMS2, RIN1, GPR85, MT1M, CASP4, RASGRP2, AASS, DCHS1, TFB1M,
NKIRAS2, CSF2RA, SLC5A5, ACO1, TRIM29, PIN1, LMF2, BIN1, MAP3K8, HS3ST1, MAP7D1, TLE5, NEDD8, CEP170, SEC14L1, NYX, MMP10, MEGF8, ENO1, CTNNBIP1, MED16, FGF5, KATNIP, DEGS1, SHARPIN,
SLFN12, SERPINA1, SUN2, RNF121, FOXF2, CTH, FGF22, GPR75, ARHGEF18, ZNF189, GABRB2, MUM1, IL33R, SF3A2, LZTR1, DNM1, MT1H, TCF12, ELP6, MEIS2, ZNF358, SNED1, DPY19L1P1, MICAL1, GAP43,
PLPPR4, BDKRB1, STEAP4, SPC25, PRSS12, KCNAB3, CYP4F8, SAMD9, SLC29A3, CSNK1G2, UBOX5, HAUS5, HEG1, SLC13A1, CDH19, PANK2, CYP2E1, TMUB2, ZNF197, GPS1, CAMK1D, IL1RAPL2, LILRP2
